Set: Fever
Species: Homo sapiens
Database: Harmonizome dataset CTD Gene-Disease Associations
Description: Elevated body temperature due to failed thermoregulation. (Human Phenotype Ontology, HP_0001945)
Link: http://ctdbase.org/detail.go?type=disease&acc=MESH:D005334
Set type: disease
Association: gene-disease associations by manual literature curation
Measurement: association by literature curation

Genes (3122):
FSHB, IL1A, IL1B, SOD2, HTR1A, TNF, HTR2A, NOS1, IFNG, TPH2, CRH, CXCL8, ASPG, PRL, MVK, IFNA2, POMC, TNFRSF1A, IL6, IL2, CSF3, CYP3A4, CASP3, BAX, ABCB1,
BCL2, CAT, FOS, JUN, PTGS2, RELA, MAPK1, MAPK3, NOS2, VEGFA, TP53, IL10, PARP1, TGFB1, BDNF, FAS, GSTP1, CYP1A2, BCL2L1, CASP9, MPO, CASP8, CCL2, CDKN1A, CYP2D6,
NFKB1, EGR1, MYC, AKT1, DDIT3, HMOX1, NFKBIA, IL4, ABCC2, NR3C1, CYP1A1, SLC22A2, CTNNB1, TIMP1, ABCG2, ICAM1, KCNH2, ABCC1, EDN1, BIRC5, VCAM1, ALB, CCND1, MMP9, CYP2C9,
H2AX, ALDH1A1, BID, PPARG, UGT1A1, GSK3B, MAPK8, DRD2, XIAP, SOD1, PTGS1, BAK1, FASLG, RB1, EGFR, GSTM1, AGT, MAPK14, CASP7, CYP2E1, ABCC3, COL1A1, EGF, PCNA, GADD45A,
STAT3, CXCL1, NQO1, VIM, NPY, APP, HIF1A, DUSP1, MMP2, CDKN1B, CXCL2, CREB1, SPP1, REN, CES2, IGF1, CYP2C19, PRKCD, TNFSF10, MCL1, HSPA5, GCLC, SERPINE1, LEP, TNFRSF10B,
SLC22A7, BNIP3, CDK2, POR, ABCC4, CCNB1, FN1, ATF3, S100A9, MDM2, NUPR1, NFE2L2, CYCS, F3, TH, GCLM, NR1I2, E2F1, CLU, GFAP, NOS3, CXCL10, NGF, FOSB, CCL3,
TOP2A, CTSD, AIFM1, TAC1, HSPB1, SLC22A1, FGF2, CYP3A5, CFLAR, CASP2, LHB, MBP, CSF2, CEBPB, ACHE, RGS2, PLA2G4A, TAGLN, CTSL, JUNB, IGFBP3, EIF4EBP1, BBC3, PLAT, GDF15,
HTR2C, FASN, CDK1, BIRC2, KRT8, ATF4, ID2, TYMS, HSPA8, MMP1, CCNA2, BIRC3, GPX1, HSPA1A, CCL5, EGR2, SELL, NPPA, CAMK2A, GSTT1, ABCB11, PPARA, ERBB2, ASNS, CTSB,
IGFBP1, BTG2, MAPK9, COL3A1, CD36, CASP6, EDNRB, S100A8, TGFB2, BAD, DRD1, CDK4, FOSL2, GNAI2, PTK2, GJA1, FOSL1, STAT1, PPP1R1B, HMGB2, IL12B, SNCA, CALCA, GSR, INHBE,
SCD, IGFBP5, CP, NPPB, BCL2L11, RGS4, HMGCS1, RRM2, CDKN2A, CYP1B1, SRXN1, ODC1, CYP2B6, INS, GAPDH, TNFAIP3, GABRA1, CD44, HSPD1, SLC2A3, TXNRD1, SLC22A5, UNG, TLR4, PRKCB,
ME1, MMP3, ATP1A1, MAOA, S100A4, SLC22A6, CNR1, CYP2C8, AVP, KLF4, CREM, PPP3CA, SREBF1, G0S2, CASP1, PRNP, SPARC, MAP2K2, LCN2, F2, MGMT, BAG3, DPYD, CCNB2, CCND3,
G6PD, ATP2A2, PPP1R15A, DDIT4, GPX3, LPL, INHBA, UCP2, ABCA1, PRLR, LDLR, PGD, FYN, APAF1, EPO, UGT1A3, COL1A2, HRAS, CYBB, FDFT1, CKB, DHFR, XBP1, MKI67, HGF,
CCN2, SP1, PPARD, DNMT1, CITED2, TYMP, CEBPA, UGT1A6, ATM, UGT2B17, CDH1, JAK1, CALR, TIMP2, HSPA1B, PRKCE, PENK, TIMP3, RAD51, S100A11, SERPINB2, MAP2, TFRC, CCNE1, HSP90AA1,
SLC22A8, ARC, THBS1, TFAP2A, MMP13, IKBKB, MAP2K1, IL13, PLAU, VCAN, NTRK2, FABP1, CDC25A, SLC7A11, HMGCR, CHEK1, EPHX1, CCN1, JUND, GPT, CPT1A, C3, CD14, HBEGF, NRP1,
PRC1, TRIM2, HPGD, IGF1R, EIF2AK3, INSIG1, CHEK2, GAP43, RHOB, SRC, STMN1, RELN, HMGB1, ALDH2, ALAS1, SLC16A1, ANXA4, AREG, CASP12, CRYAB, SGK1, ASS1, PRKCZ, PCK1, ADIPOQ,
RAC1, GHR, IFITM1, ATF5, UCP1, IL1R1, GADD45B, AKT2, CCNG1, NR0B2, GAD1, SULT1A1, SLC1A2, LAMC2, MT1A, PDGFA, IRS1, ATF2, TMEM97, RPS6, ERBB4, COMT, MTOR, WIPI1, UGT1A8,
SAT1, XDH, MTHFD2, CAPN1, UBE2C, MSMO1, CDA, ACTA2, CYP2A6, SQSTM1, CDK5, PDCD4, UCHL1, GRIN1, TNFSF11, CSNK2A1, GLUL, LAMB1, SRGN, SOCS3, IL23A, CRP, TANK, NCF1, GSTA2,
HSD11B2, ANXA2, DCXR, GNAS, FKBP5, KRT18, APEX1, VLDLR, ALAS2, MAP2K3, TFPI, CXCR4, CTH, CCND2, CCNG2, S100A10, TRIB3, ATP7A, RAD50, PTEN, NR4A1, GSTA1, GRM1, RAF1, APOE,
HDAC1, LOX, CAPN2, ANGPTL4, ANKRD1, REL, TXNIP, FOXO1, IL2RA, PMAIP1, ANXA1, FANCG, LPIN1, UGT1A9, EZR, LGALS3, IFRD1, DNAJB9, AKR1C3, PRKCA, SDC1, CKM, DEPP1, MCM2, PDGFB,
RPS6KB1, BRCA1, TAP1, GRIA2, MARCKS, NREP, HSPE1, A2M, GRM5, SLC22A3, MAP2K6, PDYN, CX3CL1, CDKN2C, NR1I3, SELE, PIR, KPNA2, CBR1, CDKN1C, TNFRSF12A, GPX2, GEM, TNFSF9, TTR,
CCNE2, CYBA, TPI1, NEDD9, GAMT, STAT6, TFPI2, ARL6IP5, IL12A, TGFA, APOA1, IL5, CYP19A1, ALAD, BMP4, SPON1, GAL, ABCC6, GABRB2, MAPT, GSTM3, HOMER1, HSF1, KEAP1, TP53INP1,
LAMC1, MT2A, NGFR, HERPUD1, IER3, SIRT1, PIGA, KLF6, CAV1, KLF5, SLC6A4, PDE4B, PHLDA2, PDIA6, CD9, BTG1, PPM1A, PLIN2, CD55, ALDOC, FABP4, CEACAM1, SLC22A9, ALDOA, GPNMB,
FHL1, ECI1, CCL20, PDGFRB, GSTA3, IL1RN, HAVCR1, GDNF, PTK2B, ARG2, NOX4, ETS2, HPCAL1, HSD11B1, TGFBR2, ACO1, LDHB, GATA3, BTG3, ACKR3, TRAF2, FGA, NAMPT, SLC10A1, CXCL12,
HSPH1, GABRG2, PSMA1, PKLR, AURKA, SLC40A1, EIF2S1, RIPK2, ASL, UGT1A4, ST13, ECH1, LMCD1, MCM4, MAP1LC3B, GUSB, ITGB1, PSAT1, MSH2, LTF, LBP, POLA1, CDC20, DNAJB1, FMO1,
NFATC4, ISG15, GSTA4, F2R, MMP14, FGFR1, ENO1, AKR1B1, IL18, MCM5, PTGES, ID3, COL18A1, KNG1, DNAJA1, MYH7, PLTP, ARL4C, HMGA2, ANGPT1, HMGCS2, CHUK, CD74, DCT, DUSP6,
MAPKAPK2, POSTN, BACE1, NFKB2, HDC, DHCR24, ABCB4, TPM1, ADRB2, ACTB, RXRA, MVP, CDKN3, EREG, PLK1, EIF2A, SLC6A3, WEE1, ITGA2, PLP1, INA, AR, EMP3, PRDX2, SLC3A2,
LMNB1, NME1, BCL3, TNNI3, ITGAM, DPYSL2, NUDT4, ARHGEF3, EMP1, SMAD2, UGT1A10, GSTM2, MGST1, ADAMTS1, SLCO2A1, LIF, BECN1, BHLHE40, RPL6, COX17, PPARGC1A, TSC22D3, PHYH, PRKACA, PDLIM7,
GOT2, ATF6, CDC6, HAL, CEBPD, TEX261, TPD52, CAMK4, SKP2, HSPA2, SLC2A1, LSS, HRH1, ITPR1, MED13L, AHCYL1, BCL2A1, DKK1, BHMT, FGF1, MAFF, RRAS, IER5, IFIT2, CD86,
OGG1, LDHA, IGFBP7, PLSCR1, TUBA4A, CFTR, CALM1, SESN2, TRIB2, DPYSL3, UBE2B, LMO7, PPP1CB, THNSL2, ACADM, MAOB, PKM, DUSP4, EEF1A1, PHGDH, GSTO1, NUSAP1, HADH, LGALS3BP, EEF2,
HSP90AB1, GPX4, TNFRSF11B, RGS16, TGIF1, BUB1, ERN1, NCF2, PMP22, CSF1, PHLDA1, GRIK2, SCG2, CAMK2D, TOB1, EPHX2, RBM17, GRIN2B, BRAF, CD40LG, CD38, ARF1, HLA-F, ITGB2, NRG1,
ALDH3A1, DCN, HSD17B4, FBLN1, SRM, TFF3, PER1, CYP4A11, RBL2, FLT1, CASP4, JAK2, ANXA5, CALB1, TFDP1, SHH, NR4A2, ACACA, ACO2, FABP5, FTH1, TGM2, EIF5, TLR2, DFFA,
HTR3A, PRDX1, FCGR2B, GH1, KIF20A, ACSL1, DDC, SERPINA3, GSK3A, MAP3K7, POU2F1, UBC, TKT, ANXA3, CXCL5, TNC, UGT2B7, ASAH1, LCK, S100P, PDK4, CYP27A1, EPCAM, TUBB, CDC25B,
TUBB3, BASP1, ARHGDIB, TJP1, IGFBP2, HTATIP2, IL3, STIP1, PDIA4, EFNB3, CYP24A1, KAT2B, GRIA1, NAP1L1, PPP2CA, HNF4A, STAR, BMI1, PECAM1, PLCB1, SLC1A1, GLDC, YWHAQ, GRIA3, MXD1,
RRAS2, NUCLEOLIN, S1PR1, ADORA2A, SPHK1, OPRM1, PML, MYBL2, PARK7, HINT1, FAM171A1, NBN, RAMP2, RAD23B, VEGFC, HSPA9, HSP90B1, XRCC5, MGP, IGFBP4, DNMT3B, ACIN1, PRKACB, COCH, UGT1A7,
MAP3K8, KLHL24, NFIB, ABL1, ABCG1, TXN, SLC20A1, EPOR, PVALB, SPON2, GFRA1, PON1, KCTD12, SLC12A3, CMTM6, NR1D1, COL4A1, TPD52L1, TMSB4X, ZFP36L2, CSRP3, IL15, THRA, CLDN1, FUBP1,
CCL11, ITGAV, CALD1, AKR1C2, RARA, SERPINH1, PGK1, ADM, ARNT, BSCL2, PPM1B, AURKB, PPL, BACH1, TSC22D1, CDC42, S100B, VDAC1, ZEB1, RORA, POU5F1, OXT, FNDC4, BCHE, CCL4,
P4HA1, KCNK1, DMAC2L, PDCD5, TCF3, GFRA2, ARHGEF7, PCOLCE, TK1, CCNA1, APOB, SLC7A5, MAP3K5, NES, MCM7, NR3C2, SYT7, AQP3, MT1G, NR2F1, PLD1, NFKBIZ, ALOX5AP, AHR, VGF,
CREG1, ABHD1, NFE2L1, OAT, EIF4B, TF, SCARB1, GUCY1B1, ATRX, KLF2, KITLG, ADRA1B, FOXO3, HDAC4, TCF7L2, OSBPL10, MAD2L1, GATA4, ITGB5, SFRP2, PAWR, CLIC4, MFN2, SNAI2, TNFRSF19,
SQLE, SLC2A2, IGF2, GLRX, CCNF, IRF1, ESR1, TNFRSF10A, IFI44, TGFBR3, CD4, RUNX3, PSMB1, UBE2I, HTR7, PLEKHG1, VWF, CBR3, IFIT1, KLF9, ACOX1, THRSP, TENT5C, ZMYND8, HLA-G,
RARB, MALAT1, TSC2, BDKRB1, COL6A2, NASP, MEF2A, E2F3, DIABLO, ENC1, CPT2, ELK1, GAST, CCR5, CREBBP, GSTA5, TMSB10, FADS2, S100A6, SLC39A8, AKR1C1, C1QA, ADD3, FBP1, FBXO32,
HMGN1, TBX21, NDUFS8, SLC2A4, SELP, PDHB, POLG, CARS1, CDK7, NFIC, TSHB, ENPP2, BMAL1, MAP2K4, DUSP10, SLC6A6, SLC25A4, HTRA1, BCL6, AKR7A3, GSN, CLCN3, PSMC3, GM2A, VDR,
BNIP3L, MAP3K1, NFAT5, DBH, ZFP36L1, ORM1, ERCC1, APOA4, ALPL, NDRG1, CYP11A1, RXRG, STC2, STAT5B, DRD3, SHMT2, PIK3R3, PGM1, DBN1, COL4A2, NR2F2, DENND2B, ARG1, ADAM19, MAP3K12,
TUFM, GNAI3, NAT1, UGDH, TAT, C1S, EIF4E, CD40, COL6A1, CHI3L1, RBPMS, TMPO, PLCG1, ABCC5, CHRNA4, LGALS1, MAPK7, LYN, ECHS1, BCAT1, EIF5A, CES1, COL6A3, SOCS1, RBL1,
PLG, HCLS1, SLC23A2, KCNN2, SHMT1, GPAT3, HNRNPH1, ILK, PGRMC1, VDAC2, LMNA, PF4, IKBKG, GHRL, GRIN2A, GGT1, GALM, MAPRE1, EIF4A2, F8, TRPV1, CKS2, GSTT2, SOCS2, RHOA,
PPIA, CDH2, ZFP36, BUB3, DCAF8, NCKAP1, MAGED1, INSR, BAMBI, ATP6V1A, EIF4A1, IRF9, LY6E, DECR1, DBT, SLC12A1, IDI1, IL6ST, FGFR3, SLC30A1, GJB1, CYB5A, USP18, VNN1, DUT,
RRM2B, ALCAM, PNRC1, MYH6, GCH1, EPRS1, TERT, FZD5, TPMT, ARHGAP18, AQP4, VCL, NDRG2, PDK1, NPM1, SORT1, FMO2, PDIA3, BRCA2, AKAP12, HELLS, CD151, KLHL7, FAABTP, CTSH,
OGT, PTGIS, H1-0, ZWINT, ETS1, IL6R, RACGAP1, SOD3, MTUS1, CD52, KRT19, LTBR, NQO2, BUB1B, PKP2, ELF3, NAT2, ASPM, FOLR1, UQCR11, COBL, SOCS5, FADD, TNFAIP6, LAMP2,
SLC16A6, COQ8A, RBBP4, CYFIP2, P2RX4, H4C3, DKK3, GRINA, ATP5F1D, EI24, GLS2, CYC1, EFNB1, FBN1, SFN, MYCN, DBI, AFP, FKBP4, GBP2, GABBR1, CKAP2, NINJ1, IL7, SERPINA1,
RGS8, PURA, RFTN1, CUL4A, TSPAN4, G6PC1, MIF, ADCY7, SLC13A2, MEOX2, GBP1, CUBN, SST, SDF2L1, EDNRA, MT1E, CTSS, RRM1, HMMR, TCF4, CHAC1, PROC, HNRNPA1, IREB2, CTTN,
DDR1, RANBP1, DLC1, HSDL2, RGS17, SLC44A1, MLLT3, NCOA3, MCAM, PSMA2, MX1, EHHADH, PIK3R1, CDK6, GPAM, SDC4, EFNA1, PMEL, PSMB9, CPE, ADH4, PTGER2, SERPINB9, SDS, PCTP,
BIN1, EIF3A, SFXN1, OPRL1, GZMA, CAPRIN1, CCAR1, TCF7, BNIP2, DTX4, GPER1, ATR, ABHD4, CLDN7, RAN, CD83, PCK2, PTPN11, GSTZ1, SLC39A14, MOK, WTAP, LHX2, ABCB6, KIF3A,
TRIM28, ANKRD11, ELK3, CLDN11, GCNT2, GLIPR1, MKNK2, DBF4, MASP1, XRCC1, NFKBIB, MMP7, TOP1, CDC25C, MFGE8, RND1, NHERF1, SLC22A4, CD47, ID4, MIR132, TAFA5, TUBA1A, HSD17B2, MT1X,
PLAUR, SMPD1, NFKBIE, PLA1A, HPN, OTC, UROD, TDRD7, LAPTM5, ARHGAP5, ACSL6, HAO2, MGST2, RFC3, PRDX6, SERPINE2, RUNX1, IFNGR1, KDR, CD68, ERBB3, CBS, AMFR, PNMT, MET,
FDPS, MCM6, NR5A2, TXN2, GABRB3, HMOX2, ERP29, ARRDC3, MUC1, SLPI, SERINC3, INHA, DDB2, CSAD, SLIT2, HIGD1A, HRK, CCT3, BCL10, GINS1, CCNL1, CDC42EP3, XRCC4, ARPP19, CD81,
SEC31A, MCCC2, AKR1A1, ACACB, LRP1, ARHGDIA, FSTL1, NIBAN1, AZIN1, LSP1, APBB1IP, DENND5A, AIF1L, IL27RA, IL17A, PHLDA3, COX4I1, CPN1, MAP7, MAPKAPK3, LIMCH1, STBD1, PPP1R2, TJP3, NDUFA3,
WNK1, PPP1R1A, TENT5A, CCN4, KLF13, RAI14, TP53I3, PSMA5, RAC2, ASPA, KPNB1, PDPK1, STAT2, MUCL1, HMG20B, ZNF552, ADIPOR2, YWHAE, SLCO2B1, DGAT1, FABP7, CYB5R3, GRN, PER2, AGTR1,
CYP2J2, CD34, TAX1BP3, IFI6, PSD3, MLLT11, TPP2, PEA15, HPCA, PLCL1, ULK2, HDAC9, NFX1, POLR1H, GCSH, ELMO1, ANP32A, CD8A, PXN, GBE1, ZBTB20, BLM, FGF21, CYP3A7, TTK,
SLIT1, APOBEC3C, EGR3, OLR1, CDO1, WNT5A, SDC2, RAMP1, PRKAA1, ENPP1, PTP4A1, HMGN3, MACF1, KRT23, LHFPL6, MYOF, PCBP4, DNAJB4, CPSF6, SOX13, KIFAP3, DPP4, RASSF1, C1QB, GSTM4,
DNAJC3, ACOX2, IHH, PEX11A, MX2, EIF2AK2, SULT2A1, CXCL9, SORBS2, AP1S1, HNRNPAB, EGR4, NTSR1, XAF1, ATP6V1B2, MEX3B, MEF2C, SLC6A2, CFI, PPIF, OLFML3, RYR2, TNFAIP8, PRMT1, SNAPC5,
PROSER3, FANCL, GNS, REST, RND3, SLC27A2, SH3BGRL3, CLDN4, ACTA1, FAAH, THRB, FKBP1B, AADAT, HOPX, SYN2, GMFB, H1-10, PRKCI, BST2, XRCC3, CCL22, ADRA1D, MELK, GAD2, ATP1A2,
GADD45G, NRIP1, E2F8, LCAT, GLS, SLC11A2, MAP1B, CD59, GRB10, DMD, ALDH6A1, DHRS3, PLK4, NTRK1, SFPQ, PLA2G12A, TIMM10B, SPTLC2, CCNH, CYP26A1, SLC67A1, OAF, PSMD13, CLPX, GTPBP4,
SBNO1, PPP2R5A, TMEM98, ANXA11, B3GALNT2, EFNA2, ACVR1B, SLC38A2, CTSK, HTR1B, FGF7, BMP7, ACAT2, PON2, LTA, CYP17A1, PDXK, JPT1, SLC25A37, SERPINI1, COX6A2, TNFSF4, C1R, CD274, SESN1,
ERRFI1, PLLP, MYADM, CYP2C18, SUV39H1, SIVA1, SLC48A1, RAD17, CD2AP, FKBP1A, PCSK9, FAT1, TRADD, CEP20, TMEM243, ISG20, PRKDC, NEFM, SOX4, MAP4, ACY1, CNTF, CSF2RB, ATP2A1, NPR1,
SLCO3A1, SRSF3, CCR3, PELI1, RCAN2, FGB, CD80, NEFH, MIR150, REPS1, RNF152, PLCXD1, CLK1, WARS1, COL5A2, KYNU, ACTG2, HSPB8, PSEN1, MYL9, HES1, CCR2, FBL, KLK6, RFC1,
DNASE1, RRAGD, PLEKHA5, BBOX1, RGCC, UBE2L6, DPYSL4, VAT1, NFATC3, GABRB1, CRABP2, RPS6KA3, FABP2, NRAS, PTPRF, MAL, SERPING1, RELB, KIF2C, LIPC, HBB, PFKFB3, NTS, ELN, CIDEA,
SMOX, OSMR, NDC80, CAMKK2, NDUFV2, HFE, EMP2, GART, TRAF4, COTL1, PPBP, FNBP1, TRAP1, CCS, GRIK5, FGF5, SLC14A2, TOB2, BORA, FH, CRHBP, CERS4, FADS1, CENPF, GPR20,
SNORD22, ADAM17, OGDH, ACADL, GRIN2C, SFTPB, ALOX15, FTL, PTGR1, NR1H3, GARS1, AK3, RHOU, LGALS8, FSCN1, EIF4G2, MSX1, PLA2G2A, NTF3, NPHS2, TYK2, REV1, DNAJB5, CLN8, GABPA,
LZTFL1, ATG12, STK17A, TNFRSF14, PCCB, KDM4B, FAIM, TEK, MME, ACSS2, MXI1, DHRS2, ARPC1B, PTPRK, HSPB6, ELF2, CGA, TPX2, TACC3, APOA2, PTMA, SLC18A2, ACAA2, TPM3, PTPN22,
MAPK4, GMDS, CRIM1, NOTCH1, CHRM1, GOT1, IL11, OGA, MAP4K4, TPM2, SCN5A, CMBL, EP300, NDUFS1, SPSB1, ACTC1, SLC1A4, F2RL1, THY1, SMAD4, MIR155, TAGLN3, UGGT2, CALM2, IFI30,
CDCA7, GRK5, CCNC, ANK3, H2BC21, IRAK2, DUSP2, APLP2, PTTG1, MACROD1, ADCY9, RGS9, PKIA, MYBBP1A, LRPAP1, ARHGAP26, KCNK2, SDHC, NPTX2, GRB7, DUSP3, ACE, THBD, IRS2, KIT,
IL1R2, CDCA8, GPD2, XPA, SREBF2, RTN4, RASD1, LIFR, ID1, SORBS1, STOM, NID1, CAV2, AGR2, ATF1, CAD, ENPEP, BCAR3, LIPG, SUCLG1, AQP1, PSMD11, INPP1, HTR1D, ABTB2,
GLRX3, AMIGO2, MATN2, CLEC2D, GNAT1, E2F5, CD70, LY6D, MMP10, PGAM1, MCM10, RCAN1, SYT5, MEP1B, PRR16, STYX, ITGAX, CACNA1C, DCK, EGFL6, DBP, TRIB1, BIK, VASP, MIR34A,
BCAT2, PCYOX1, RTKN, DPP3, EFHD2, DDX6, PRDM2, RHOBTB3, SCNN1A, MYD88, MT-CO1, CTNNA1, COL12A1, GRPEL1, MSN, NME2, IDH2, TRH, ECT2, ATP2B1, SLC5A5, HSPA4, USP36, DNAJC15, KLF1,
ARHGAP45, EYA2, CLCN7, RAB21, NT5C2, OSBPL8, BLMH, HSPA4L, BLVRB, COX5A, GDPD3, PSMD8, CDC14B, TCF12, HEXA, KMT2A, HES5, HGD, SLC22A11, KLF11, ACOT4, PTPRD, TRIM63, SORL1, HPSE,
BGN, ATP1B1, ADORA1, CXCR2, SLC1A5, PIK3CA, PCSK5, DST, LOXL2, CRYZ, GAS1, SERPINB1, FANCC, PARD3, NEUROD1, FAM107A, LYZ, NMT2, RGS10, CTNND1, EIF3C, STEAP1, GTPBP2, SARS1, DYNC1H1,
FRMD4A, SYT4, SYP, LIN7B, RAB8A, MANBA, SH3GL3, CHD1, SLCO4C1, RIPOR2, OPRD1, MAPRE3, SLC6A18, ZDHHC14, TBX3, LYPLAL1, SLC2A5, SRD5A1, BCL2L2, ANXA6, GABBR2, SIK1, LAMA3, ITGA5, NT5E,
ACSL3, SLK, YBX3, GABRD, TRAF3, DYRK2, ANKRD10, SMOC2, CLTB, CUL3, HEBP2, CD24, DYNLL1, SLC29A1, CDH11, RACK1, ATP5F1A, RPS6KA1, WT1, ZBTB16, NRF1, VPS13B, SLC6A20, FNDC5, HSPB2,
MT1M, PDE8A, EPHB3, COPG1, DCUN1D4, STRIP2, QKI, FMO4, MTF2, GCK, ALOX5, PRDX3, AOX1, CADPS2, TDG, SCN1B, COX6A1, SLC6A12, SLC47A1, PSMA7, MYL1, TAF1D, HTR6, PAK2, MYO6,
GABARAPL1, PSME4, SRPX, GYG2, GLO1, DRD4, IGFALS, SOX17, P2RY2, RPS19, ATG5, OPRK1, NEFL, PLK2, SNAI1, EPAS1, ITGA4, MPC2, TSPAN13, PLCD4, INSM1, APOC1, PTGES3, CSTF2, TCF19,
SFXN3, ADK, CXCL11, USP2, SOS1, PPRC1, PLXNA2, UBE2H, LBH, CHGA, MAP1LC3A, PHIP, MSH6, TFF1, IL13RA1, ARRB2, SHCBP1, SNAP25, TLR3, MAGEA6, ELOVL6, LITAF, CFL1, CST3, U2SURP,
HPDL, CYP26C1, NCAN, THUMPD1, PRELID3B, KCNA5, SSR3, UBE2D2, NAV2, SGK2, ACTR3, CYLD, SON, TOPBP1, SBSPON, MRPL18, SNCB, KLF3, SELENOP, CUX2, PPP4R3B, IFT25, C1QTNF4, PHLDB2, UGT2B4,
CAPN6, PROCR, AHCY, PRKAA2, CCR7, CPS1, CA2, LEPR, EEF1A2, PSMD4, PLAA, GABRA4, GAS7, DTYMK, PPP2R2A, ETFDH, PSMB8, EPHA2, SMAD1, POLB, SMAD3, KCNA1, GNG2, AGPAT4, APLP1,
EIF1AX, FBLIM1, PJA2, ERMP1, PRODH2, BAZ2B, HNF1B, CFB, SLC19A1, TACR1, B2M, DNAJC6, GATA5, LYPD6, ADCK2, PC, BAG1, STC1, FOXA2, APCS, HNF1A, ATP5F1E, PLP2, OXCT1, TJP2,
BAAT, RHOQ, RSRP1, PNPLA3, ADRB1, PTCH1, PSMB4, CAMK2B, RSAD2, MTTP, PTPRC, FMO5, IFNB1, HK2, SELENBP1, BDKRB2, FCHSD2, TK2, CPLX1, TOMM70, CORO1C, HPCAL4, HECA, DNAJC5, NDUFS2,
IL12RB2, NAIP, SEMA4D, VMP1, NBL1, XRCC6, INMT, PPAT, GAB1, ABHD2, MMD, LRRFIP1, MMUT, STX3, TRPV6, PPP3R1, SEMA3C, ARID1A, PSAP, ACADVL, TGM1, CD69, PSMC5, GNAI1, EFCAB7,
HSPB9, COL4A4, CCDC93, STX16, ATAD2, HDAC3, RAPGEF4, CDKN2D, CCPG1, IMPA2, RAD23A, RBBP8, PRKCH, CYP8B1, HSD17B7, PAPSS2, PLK3, CA3, PRMT2, SLC27A3, LIMK2, LIMK1, PPP5C, SNTG2, RHPN2,
CHTF18, PPP2R5C, TBL1X, TIFA, FRK, SYT12, COL13A1, FMOD, HSPA7, INKA2, DIPK1C, SYTL1, NR4A3, RASA1, SERPINA6, AXL, KRT17, MAPK13, NR2F6, SP3, BMP1, COL8A1, NOL3, UCP3, PSMC6,
COL7A1, GLI1, IL16, IL33R, NPC1L1, SLC17A7, PPAN, HOXA5, RNASET2, TCEA3, MR1, SAMHD1, MACROH2A1, CLK4, TRIM22, PIK3R2, ETV6, LGALS9, JCHAIN, RASSF2, EIF4G3, LMO4, MFSD2A, KCNAB1, MSH3,
RBM34, SLC75A1, AMMECR1L, COL11A1, ANKRD13C, CDC42SE2, NEDD4L, SENP7, ATG4B, BMP6, AFMID, PPP1R18, PKNOX2, SYT13, GPR39, MIR21, TGDS, H6PD, DSP, DSC2, RPA2, AGRN, SOX11, ALDH3A2, HSPA1L,
AK4, TPM4, HNRNPA2B1, PNPLA2, PCSK6, GCHFR, RAB27A, TMTC2, ITGB7, LY96, SYNE1, CH25H, PTPRZ1, PIP4K2A, TSHR, PBX2, CRIP1, CRIP2, CSNK1D, FLI1, CNN2, SLC15A1, SOX18, ADAMTS4, PTMS,
LTBP2, IRF2, CASP10, SMC3, SLC25A5, RPL23, USP3, IDH1, MCM3, CEBPG, SORD, FGF9, RNASE4, URI1, LARP4B, CLCN4, IFNAR1, CPPED1, EPM2AIP1, CCNT1, EARS2, RASD2, SAP30, NIFK, SETD1A,
SLC9D1, HLA-B, QSOX1, SLC5A3, CHRNB2, PBX1, EIF1, ETFB, TIMELESS, NAB2, ELAVL1, PABPC1, SLC25A1, IFNGR2, NEDD4, ENO3, HMGA1, RRAD, SLC17A6, MRAP, ITM2B, BCL6B, MMP16, PAIP1, WDR26,
SRPRB, RETREG1, TACC2, TRA2B, TNFSF13, SRI, PALM2AKAP2, VASN, MT3, DAB2, MDH1, ACTN1, IL10RA, TOP2B, ETV5, DNAJA2, KIF22, TREX1, SLC22A12, DAP, CCL7, SSX2IP, UBE3A, AQP2, REV3L,
ABHD3, BPTF, COL15A1, VAMP1, THPO, ASIC1, SPATA18, VAV2, ITGB4, CDCA3, FHL2, YTHDF2, TRIM26, IFI16, LCP2, AGPAT5, ANPEP, MAP3K4, FNDC3A, DRAM1, EPS8L2, IL15RA, IFIT3, AGA, NOP16,
HAO1, ITGB3, FST, RET, C4B, MRAS, KRT7, INCENP, PSMB10, CHAF1A, PCDH7, MAP3K6, SMARCA4, RPS27L, CIRBP, ALDH1A2, ACAT1, TMEM267, TTYH1, CRTC3, RGS3, DIAPH1, FBXO34, UGT3A1, PAQR6,
MT1F, AMACR, SLC28A2, EIF4G1, PRODH, BSG, CELF2, RETSAT, GDA, PPM1D, ASIC2, CDK2AP2, CBX7, GRK6, CSF2RA, PIK3C2A, PELO, NPAS2, MAN2B1, EFEMP2, FXYD1, POLR1B, TUBB4B, EHD1, NFE2L3,
BCKDHA, MGLL, SH3BP5, ABHD14B, WNT4, NEK2, VAV1, WBP1, RNF125, NOP53, RND2, KLHL23, G6PC3, MICA, REM2, MYEF2, STK40, SRPX2, PDE1B, SEMA3E, CYP4F3, BCAN, KCNQ4, BTBD2, PHB1,
AKR1B10, CALM3, HMBS, ISYNA1, ENTPD5, BDH1, LOXL1, WSB1, SFTPC, TES, FOXQ1, SLCO1B3, CANX, PTX3, MIR133B, SYT1, TUBA1C, AARS1, SLC31A2, MPZL1, BAG2, CDC27, PLA2G1B, SCN8A, MPZ,
PLPP2, TNFRSF8, PDLIM5, CHRNE, TGOLN2, LRBA, PTPRN, SLC9A3, GPM6A, MYO5B, SLC31A1, IRF7, RPSA, PSMD1, NOCT, TGFB3, TXNRD2, LIN7C, ZFPM2, APBA3, POLE4, NRAP, ANKRD28, MIS18BP1, UNC119,
ATG3, SUGT1, STAT5A, RAD51AP1, CSTB, GATA6, SCN1A, AADAC, CTBP2, PXMP2, SPAG9, AMD1, H2BC4, FBXO9, SLC20A2, UPB1, ACVR1C, NCALD, GAS2, UGT2A1, SELENOM, PSMB2, ROCK2, SLC4A4, NPHS1,
RSPRY1, HTR2B, MAST3, SLC27A1, TDO2, SELENOW, IVNS1ABP, CYP2S1, FOXM1, KRAS, ZFAND2A, KIF23, ACOT1, MAF, RUNX2, SERPINB8, CHKA, MYOD1, JUP, BTF3, DNAJB6, ANK2, TSHZ1, POLQ, RAB20,
NDUFA5, PSMC2, NAB1, CSRP2, HRH2, MCF2L, ANGPT2, ESPL1, E2F2, SMC2, C1QC, PCP4L1, TIA1, CFD, ADA, ACP5, MTPN, ZC3H13, PSPC1, PXK, SDAD1, CHDH, PNRC2, HIVEP3, SYT11,
TRIM38, HUS1, FKBP11, KIFC1, PBK, AK2, PA2G4, BRIP1, POLD4, CSTA, BRD2, GNB2, CSNK2B, LYPLA1, HIBADH, GPLD1, OGN, GPR137B, ATXN1, AACS, GJA4, TARS1, CRYM, COX7B, PTPRE,
PNPLA8, ATG7, NCOR1, TNFRSF1B, TMEM69, SLC5A12, ARHGAP9, SOCS7, NPTXR, YWHAG, ABCB5, TST, NCAPH, TRPM3, GEMIN8, PPP4R2, CAPG, RBM3, MTERF2, FDXR, C21orf91, TTC23, ABI2, EPG5, TRPM6,
CLPTM1L, DYRK3, LHX6, SUMF1, KDM5A, PBX3, RAB24, ARHGEF12, TTL, DNM1, BICD2, SMARCA1, PHKA2, NDUFC2, TMEM47, RPL26, COMMD3, PYCARD, DGAT2, SHANK2, RANGAP1, NEK6, FGF8, CENPU, S100A1,
TIPIN, GCKR, CLTC, IRF3, MAG, MYH11, ARAF, PDE4A, LY6H, CCKBR, NPR3, DLD, GRB2, ACSL5, DES, UGCG, PSMB3, ABLIM1, TMED2, ST6GAL1, EEF1G, DCLK1, P2RX7, B4GALT1, PTPN3,
REEP6, AGPAT3, BARD1, GNB1, RARRES2, AOC1, NOLC1, LUM, SLC16A3, CABLES1, IRAK1, PAICS, ADAMTS5, MERTK, PSMA6, IFITM2, GSPT1, OAS1, ESM1, DLK1, MXRA7, SSB, PHF1, CNKSR3, CHFR,
GNG4, HSF2, GRM3, SNRNP25, TIPARP, PRPF38B, EIF4H, CYP2U1, DEPDC7, SEMA5B, GIMAP5, TIGD2, TTLL11, SH3GL1, MPP3, DNAJC8, ROCK1, XPC, TRAF1, FBXO5, TCP1, ALDH7A1, MYH10, PGF, UBA52,
DLX2, RASL11B, TSLP, MEST, ARRDC2, P4HA2, PZP, NRTN, SQOR, NSF, TNFRSF11A, SFTPA1, PTGER4, HSPA6, CBLL1, HNRNPD, KRT5, HNRNPH3, CYP7A1, CYP27B1, BIRC6, RAB12, NETO2, CES3, HPRT1,
CSK, CPEB1, NTN4, FASTK, OAZ2, LHFPL2, PURB, SH3YL1, SLC25A24, RNF34, TTLL7, NOD1, PAK6, CUL5, CCK, EHMT2, TFAP2C, APOH, TRIM16, ELOVL3, C1QBP, RPL5, UBE2D3, GGH, RABGAP1L,
UBE2N, CSE1L, MTHFD1L, LIMA1, PTPRG, L1CAM, CDT1, RARG, NCAPG, ABCD3, EFNB2, PPARGC1B, ADRA2A, ADRA1A, GJB2, C1QL3, ENTPD3, NEUROG1, RAB7A, TMEM184B, ILKAP, TMEM125, KAT7, BGLAP, TMEM200A,
LAMTOR3, NPVF, WNK3, AP2B1, NRIP3, ARPP21, MAP1A, ABCB9, TCEAL9, HNRNPC, METRN, MTFR1, AGO4, SLC30A10, CELSR1, CDK14, HJV, WWC1, TOR1A, SNAP29, LRFN5, SRSF7, PEX3, MBD4, POLD3,
BET1L, CKS1B, EBP, SLC7A1, EFHD1, NANOG, PRKD3, DAPK3, SULF1, GULP1, FZD4, DDX5, SNX10, SERPINF1, H4C16, PSIP1, GULOP, CACNA1A, UGP2, CGREF1, IQGAP1, INSIG2, SEPHS2, ATP7B, SERPINC1,
PLPP3, GAS6, DUSP5, TGFBI, KLK3, IL33, SLC6A8, ZMAT3, NFIA, MAPK6, DFFB, GLRA1, SLC5A6, PFN2, HNRNPA3, RPL3, RORC, KNSTRN, NME4, KLF15, SERTAD1, TACSTD2, ALDH9A1, SLC25A19, GCNT1,
RAB6A, MIR22HG, DDHD1, PXMP4, MPZL2, PCF11, CCNO, RYBP, ARAP2, HDHD3, PPP1R15B, RALGPS2, ISOC1, CD46, ZIC1, PI4K2B, GCA, JADE1, SYNCRIP, SLC25A20, VIP, TRIP13, FMO3, SIGMAR1, TSN,
FAM117A, SS18L2, UGGT1, MYLK, TMC6, DDX23, EHBP1L1, TGFBR1, ARHGEF19, DRAP1, AOPEP, NFIL3, ULBP2, PRRT1, NGRN, SPATA2L, CDC34, PRIM2, CBX5, HSD17B11, RIOK3, RHEB, TNS3, H1-2, HBP1,
KIF1B, CXCL14, NCOA2, DAPK1, HP, P4HB, JAG1, KLF10, DNMT3A, ADSS2, FLRT3, TNKS2, TMBIM1, PRKCSH, SMYD3, HSPB3, KANK1, BMP2K, CEP57, GNAL, LARP6, IGF2BP3, SLC15A4, PEX19, YES1,
ZCCHC7, PRKAG2, RRAGC, DEPTOR, RERG, OTUD1, PIP5K1B, UNC5B, RASGRP1, HNRNPU, ALDH18A1, IFIH1, MAP2K5, CA12, ETFA, SYK, GDF10, GLI2, DDX17, GPSM2, IL24, APOD, PPP1R12A, TNFRSF9, PAX6,
GOLGA8B, ECPAS, PSMB5, DDAH1, ACOT2, GUCY1A1, PECR, FANCI, FADS3, TWIST1, CBL, MDM4, PRKCG, PPP2CB, DUSP8, ITGA3, BCL2L12, PPIB, CCL19, EXTL1, AGO2, CAMK2N1, PRDM16, SPRR1A, ECEL1,
ZEB2, DDIT4L, SERBP1, ST3GAL1, CSTF2T, BTBD3, PCSK2, DCAF6, POLR3D, TMEM64, MIR10B, ARHGEF9, NUDT21, GLB1L, ATOH8, CBLN1, ART3, UBE2J1, GPC4, PABPN1, RGL1, PATJ, KCNJ4, SEPTIN4, KHDRBS1,
GASK1B, PLEKHO1, ECI2, SEM1, ABAT, CSF1R, PFKP, SC5D, KCNMA1, LIG1, PTGER3, TUBB6, SPTAN1, PRKAR2B, NPC1, FCER1G, KRT14, ACAA1, EIF3B, GK, CORO1A, FABP3, NNT, UQCRC1, GZMB,
SLCO4A1, ATP2B4, STK39, NR1D2, GPD1, SHC1, CCR1, SPC25, ANAPC1, PRTN3, IGSF1, SALL1, HCRT, GGPS1, RHBDF2, GPRC5C, SURF4, PLEKHB1, SLC16A2, ROBO1, FA2H, ACP1, MORF4L2, MARS1, DLST,
SATB2, GIPC1, SMARCA5, PIM1, RGS1, NPY1R, ELL2, CSNK2A2, IFITM3, MBNL2, MT-CO2, GOLGA8A, ELAC2, MIR15B, DIS3, FBXL3, ABHD17A, DHRS7B, PLXND1, AP3S2, UPP1, SENP5, AQR, GPR137C, SRP19,
MRPL41, SLC26A5, CYB5R2, UCK1, MIR26B, DLK2, USP48, ZIC2, LARS1, WSCD1, CDKN2B, ALPP, ZFHX4, IFI35, YBX1, FGG, SEC14L1, TNRC6A, AP1S2, ARL6IP1, CYP7B1, PDE10A, CREB5, RASGRF1, NMU,
ABCG5, ATP1B2, EML4, PKP4, NEAT1, DNAJC9, RPS14, ARL5B, CIDEB, MOCOS, SATB1, PANK1, CISH, WNT5B, OPTN, HNMT, SLC4A1, RFC5, SLC39A10, TTC3, DLAT, IDE
